# Notch signaling pathway (GO:0007219)

Organism: Caenorhabditis elegans
Source: WormEnrichr library GO Biological Process GeneRIF Predicted zscore
Set type: genes predicted for the term from their co-expression with genes already linked to it

Genes (200):
aka-1, ama-1, ani-1, apc-17, apr-1, arid-1, athp-2, atm-1, attf-3, B0511.12, baz-2, bltp-2, brf-1, C32D5.10, C41D11.3, C50B6.3, C50F2.2, cam-1, capg-1, cbp-1, cdh-4, ced-4, ced-5, ceh-58, cfp-1,
chd-7, cip-2A, citk-1, citk-2, cmtr-1, cnk-1, coh-1, crml-1, csb-1, csk-1, daf-15, dcap-2, depd-5, dip-2, dnj-5, dock-11, dog-1, dpy-21, dpy-28, egl-27, emb-5, ergo-1, F12F6.1, F23D12.2, F26G1.1,
F31A3.5, F41H10.3, F54B3.1, fnip-2, fzr-1, gei-6, gex-3, gld-3, gldi-3, glp-1, gls-1, gon-14, gon-4, gsox-1, hcp-6, him-1, hmp-1, hmp-2, hmr-1, hrpu-1, hsr-9, icp-1, ing-3, isw-1, jmjd-2,
K09E3.7, kin-18, kin-4, lag-1, lat-1, let-363, let-418, let-526, let-711, let-765, lex-1, lin-13, lin-36, lsd-1, M01B12.4, M03C11.3, maco-1, mask-1, mbk-2, mcd-1, mcm-7, meg-1, meg-2, mel-11, mel-28,
mep-1, mes-1, mes-4, mex-5, mig-38, mrck-1, mtm-3, nfi-1, nhr-20, noca-1, npp-10, npp-21, npp-3, npp-7, npp-8, par-3, patr-1, pbrm-1, phf-10, picc-1, pig-1, pis-1, plk-1, pole-1, ppm-1.D,
pqe-1, pqn-20, pqn-59, pqn-65, pqn-87, prp-8, pup-2, rbr-2, rcor-1, rict-1, rif-1.1, rig-4, rin-1, sam-10, sas-1, sax-2, sax-7, scc-3, sel-5, set-16, sftb-1, sin-3, smc-3, smc-4, smk-1,
snrp-200, spat-3, spn-4, spr-5, sqv-5, src-1, srgp-1, ssl-1, sumv-1, sup-17, supr-1, sur-2, swsn-4, swsn-7, T11G6.5, T24B8.7, taf-1, tag-266, tam-1, tbck-1, ten-1, tim-1, tlk-1, tmem-131, tol-1,
top-2, tra-2, trcs-2, tres-1, trpp-9, trr-1, tsct-2, ttc-17, ubr-5, ulp-2, unc-40, unc-71, vab-1, wnk-1, xpo-1, Y48G1C.8, Y50D7A.8, Y79H2A.3, zif-1, ZK524.4, ZK688.5, znf-236, ztf-8, zyg-11, zyg-9
